brush border
Gallus gallus, Gene Ontology annotations

The dense covering of microvilli on the apical surface of an epithelial cell in tissues such as the intestine, kidney, and choroid plexus; the microvilli aid absorption by increasing the surface area of the cell.

Identifier: GO:0005903
Parent terms: is a cluster of actin-based cell projections; part of apical part of cell
Child terms with annotated genes: brush border membrane (27)
Aspect: cellular component
Evidence codes: IBA biological aspect of ancestor; IDA direct assay; IEA electronic annotation; TAS traceable author statement

Genes annotated directly (3):
- VCL (vinculin): located in, IDA (part of zonula adherens; part of small intestine) PMID:6799520
- SLC34A1 (solute carrier family 34 member 1): is active in, IBA
- PLS1 (plastin 1): located in, TAS PMID:1423665

Genes annotated directly: located in, IEA (26):
- ADD3 (adducin 3 (gamma))
- ANKS4B (ankyrin repeat and sterile alpha motif domain containing 4B)
- AQP1 (aquaporin 1)
- ATP6V0A4 (ATPase H+ transporting V0 subunit a4)
- CAPZA2 (capping actin protein of muscle Z-line alpha subunit 2)
- CAPZB (capping actin protein of muscle Z-line beta subunit)
- CDHR2 (cadherin related family member 2)
- CUBN (cubilin)
- DNM1L (dynamin 1 like)
- ENPEP (glutamyl aminopeptidase)
- FLII (FLII, actin remodeling protein)
- LIMA1 (LIM domain and actin binding 1)
- LRP2 (LDL receptor related protein 2)
- MYH10 (myosin, heavy chain 10, non-muscle)
- MYH9 (myosin, heavy chain 9, non-muscle)
- MYL12B (myosin light chain 12B)
- MYO1E (myosin IE)
- MYO6 (myosin VI)
- MYO7B (myosin VIIB)
- NHERF4 (NHERF family PDZ scaffold protein 4)
- PDZK1P1 (PDZ domain containing 1 pseudogene 1)
- PRKCI (protein kinase C iota)
- RGL4 (ral guanine nucleotide dissociation stimulator like 4)
- SCIN (scinderin)
- USH1C (USH1 protein network component harmonin)
- VIL1 (villin 1)

Genes annotated directly: is active in, IBA | located in, IEA (4):
MYO1B, SLC34A2, SLC2A2, MYO1A

Further genes annotated to more specific terms (22):
A0A8V0Y409, A0A8V0YTN5, B4GALT1, CA4, CD36, CYBRD1, GNA12, GNA13, MFSD10, PLB1, SLC11A2, SLC22A5, SLC26A6, SLC28A3, SLC3A1, SLC6A18, SLC6A19, SLC7A11, SLC7A9, SLC9A3, SLC9A3R1, TMEM27
